Elevated urinary 3-aminoisobutyric acid
Homo sapiens, Human Phenotype Ontology gene annotations

An increased amount of 3-aminoisobutyric acid in the urine.

Identifier: HP:0045034
Parent terms: is a Increased urinary non-proteinogenic amino acid level

Genes with this phenotype in their diseases (1):
- ALDH6A1 (aldehyde dehydrogenase 6 family member A1): methylmalonate semialdehyde dehydrogenase deficiency (OMIM:614105, 1/1)
